resistance to chemicals: increased (penconazole)
Saccharomyces cerevisiae S288C, Saccharomyces Genome Database phenotype annotations

Parent terms: is a resistance to chemicals: increased

Genes whose perturbation gives this phenotype (90):
- UBP6 (ubiquitin-specific protease UBP6): null, homozygous diploid, competitive growth, resistant at the IC20 concentration of penconazole relative to wt PMID:32919014
- YPL102C: null, homozygous diploid, competitive growth, resistant at the IC50 concentration of penconazole relative to wt PMID:32919014
- KAP120 (karyopherin KAP120): null, homozygous diploid, competitive growth, resistant at the IC50 concentration of penconazole relative to wt PMID:32919014
- GAG1 (Gag1p): null, homozygous diploid, competitive growth, resistant at the IC50 concentration of penconazole relative to wt PMID:32919014
- SRP40 (Srp40p): null, homozygous diploid, competitive growth, resistant at the IC50 concentration of penconazole relative to wt PMID:32919014
- YER137C (uncharacterized protein): null, homozygous diploid, competitive growth, resistant at the IC50 concentration of penconazole relative to wt PMID:32919014
- ASI2 (Asi2p): null, homozygous diploid, competitive growth, resistant at the IC50 concentration of penconazole relative to wt PMID:32919014
- CKA2 (casein kinase 2 catalytic subunit CKA2): null, homozygous diploid, competitive growth, resistant at the IC50 concentration of penconazole relative to wt PMID:32919014
- GPP1 (glycerol-1-phosphatase GPP1): null, homozygous diploid, competitive growth, resistant at the IC20 concentration of penconazole relative to wt PMID:32919014
- YDR269C: null, homozygous diploid, competitive growth, resistant at the IC20 concentration of penconazole relative to wt PMID:32919014
- RPL14A (60S ribosomal protein eL14 RPL14A): null, homozygous diploid, competitive growth, resistant at the IC50 concentration of penconazole relative to wt PMID:32919014
- SSO2 (syntaxin): null, homozygous diploid, competitive growth, resistant at the IC20 concentration of penconazole relative to wt PMID:32919014
- ISR1 (putative protein kinase ISR1): null, homozygous diploid, competitive growth, resistant at the IC50 concentration of penconazole relative to wt PMID:32919014
- RPS18A (40S ribosomal protein uS13 RPS18A): null, homozygous diploid, competitive growth, resistant at the IC50 concentration of penconazole relative to wt PMID:32919014
- RRP8 (25S rRNA (adenine645-N1)-methyltransferase): null, homozygous diploid, competitive growth, resistant at the IC50 concentration of penconazole relative to wt PMID:32919014
- ELP2 (Elongator subunit ELP2): null, homozygous diploid, competitive growth, resistant at the IC20 concentration of penconazole relative to wt PMID:32919014
- RPN13 (proteasome regulatory particle lid subunit RPN13): null, homozygous diploid, competitive growth, resistant at the IC10 concentration of penconazole relative to wt PMID:32919014
- VPS63 (Vps63p): null, homozygous diploid, competitive growth, resistant at the IC50 concentration of penconazole relative to wt PMID:32919014
- YOL050C: null, homozygous diploid, competitive growth, resistant at the IC10 concentration of penconazole relative to wt PMID:32919014
- SCJ1 (Scj1p): null, homozygous diploid, competitive growth, resistant at the IC20 concentration of penconazole relative to wt PMID:32919014
- UFD4 (putative ubiquitin-protein ligase UFD4): null, homozygous diploid, competitive growth, resistant at the IC20 concentration of penconazole relative to wt PMID:32919014
- SRO7 (Rab GTPase-binding protein SRO7): null, homozygous diploid, competitive growth, resistant at the IC50 concentration of penconazole relative to wt PMID:32919014
- RPS6B (40S ribosomal protein eS6 RPS6B): null, homozygous diploid, competitive growth, resistant at the IC50 concentration of penconazole relative to wt PMID:32919014
- MDM20 (Mdm20p): null, homozygous diploid, competitive growth, resistant at the IC50 concentration of penconazole relative to wt PMID:32919014
- YBL100C: null, homozygous diploid, competitive growth, resistant at the IC10 concentration of penconazole relative to wt PMID:32919014
- RRP46 (exosome non-catalytic core subunit RRP46): null, heterozygous diploid, competitive growth, resistant at the IC50 concentration of penconazole relative to wt PMID:32919014
- YLR232W: null, homozygous diploid, competitive growth, resistant at the IC20 concentration of penconazole relative to wt PMID:32919014
- SCS2 (phosphatidylinositol-binding protein SCS2): null, homozygous diploid, competitive growth, resistant at the IC20 concentration of penconazole relative to wt PMID:32919014
- GEF1 (Gef1p): null, homozygous diploid, competitive growth, resistant at the IC50 concentration of penconazole relative to wt PMID:32919014
- RPL24A (60S ribosomal protein eL24 RPL24A): null, homozygous diploid, competitive growth, resistant at the IC50 concentration of penconazole relative to wt PMID:32919014
- YPS7 (putative aspartic endopeptidase): null, homozygous diploid, competitive growth, resistant at the IC50 concentration of penconazole relative to wt PMID:32919014
- ACB1 (long-chain fatty acid transporter ACB1): null, homozygous diploid, competitive growth, resistant at the IC50 concentration of penconazole relative to wt PMID:32919014
- MYG1 (Myg1p): null, homozygous diploid, competitive growth, resistant at the IC50 concentration of penconazole relative to wt PMID:32919014
- RPS0A (40S ribosomal protein uS2 RPS0A): null, homozygous diploid, competitive growth, resistant at the IC50 concentration of penconazole relative to wt PMID:32919014
- CGI121 (Cgi121p): null, homozygous diploid, competitive growth, resistant at the IC50 concentration of penconazole relative to wt PMID:32919014
- UBC7 (E2 ubiquitin-conjugating protein UBC7): null, homozygous diploid, competitive growth, resistant at the IC50 concentration of penconazole relative to wt PMID:32919014
- NOP12 (rRNA-processing protein NOP12): null, homozygous diploid, competitive growth, resistant at the IC50 concentration of penconazole relative to wt PMID:32919014
- YDR524C-B (uncharacterized protein): null, homozygous diploid, competitive growth, resistant at the IC20 concentration of penconazole relative to wt PMID:32919014
- DUR12 (bifunctional urea carboxylase/allophanate hydrolase): null, homozygous diploid, competitive growth, resistant at the IC20 concentration of penconazole relative to wt PMID:32919014
- RPL43A (60S ribosomal protein eL43 RPL43A): null, homozygous diploid, competitive growth, resistant at the IC50 concentration of penconazole relative to wt PMID:32919014
- MTC7 (Mtc7p): null, homozygous diploid, competitive growth, resistant at the IC50 concentration of penconazole relative to wt PMID:32919014
- SCD6 (Scd6p): null, homozygous diploid, competitive growth, resistant at the IC50 concentration of penconazole relative to wt PMID:32919014
- LSM7 (Sm-like protein LSM7): null, homozygous diploid, competitive growth, resistant at the IC50 concentration of penconazole relative to wt PMID:32919014
- PPZ1 (salt homeostasis regulator): null, homozygous diploid, competitive growth, resistant at the IC50 concentration of penconazole relative to wt PMID:32919014
- PRR1 (serine/threonine protein kinase PRR1): null, homozygous diploid, competitive growth, resistant at the IC50 concentration of penconazole relative to wt PMID:32919014
- UBA4 (Uba4p): null, homozygous diploid, competitive growth, resistant at the IC20 concentration of penconazole relative to wt PMID:32919014
- TUM1 (thiosulfate sulfurtransferase): null, homozygous diploid, competitive growth, resistant at the IC50 concentration of penconazole relative to wt PMID:32919014
- BEM4 (Bem4p): null, homozygous diploid, competitive growth, resistant at the IC50 concentration of penconazole relative to wt PMID:32919014
- RTG1 (Rtg1p): null, homozygous diploid, competitive growth, resistant at the IC50 concentration of penconazole relative to wt PMID:32919014
- OPI11 (Dubious open reading frame; unlikely to encode a functional protein, based on available experimental and comparative sequence data; largely overlaps verified gene RPL43A/YPR043W; deletion confers sensitivity to GSAO): null, homozygous diploid, competitive growth, resistant at the IC50 concentration of penconazole relative to wt PMID:32919014
- POP2 (CCR4-NOT core DEDD family RNase subunit POP2): null, homozygous diploid, competitive growth, resistant at the IC20 concentration of penconazole relative to wt PMID:32919014
- FET3 (ferroxidase FET3): null, homozygous diploid, competitive growth, resistant at the IC50 concentration of penconazole relative to wt PMID:32919014
- ITR1 (myo-inositol transporter ITR1): null, homozygous diploid, competitive growth, resistant at the IC20 concentration of penconazole relative to wt PMID:32919014
- NCS6 (Ncs6p): null, homozygous diploid, competitive growth, resistant at the IC20 concentration of penconazole relative to wt PMID:32919014
- VSB1 (Vsb1p): null, homozygous diploid, competitive growth, resistant at the IC50 concentration of penconazole relative to wt PMID:32919014
- RPS28B (40S ribosomal protein eS28 RPS28B): null, homozygous diploid, competitive growth, resistant at the IC50 concentration of penconazole relative to wt PMID:32919014
- FYV1 (Dubious open reading frame; unlikely to encode a functional protein, based on available experimental and comparative sequence data; not conserved in closely related Saccharomyces species; mutation decreases survival upon exposure to K1 killer toxin): null, homozygous diploid, competitive growth, resistant at the IC50 concentration of penconazole relative to wt PMID:32919014
- GCR2 (Gcr2p): null, homozygous diploid, competitive growth, resistant at the IC50 concentration of penconazole relative to wt PMID:32919014
- YLR402W: null, homozygous diploid, competitive growth, resistant at the IC50 concentration of penconazole relative to wt PMID:32919014
- UBP14 (ubiquitin-specific protease UBP14): null, homozygous diploid, competitive growth, resistant at the IC50 concentration of penconazole relative to wt PMID:32919014
- CCW12 (Ccw12p): null, homozygous diploid, competitive growth, resistant at the IC50 concentration of penconazole relative to wt PMID:32919014
- YDR417C: null, homozygous diploid, competitive growth, resistant at the IC50 concentration of penconazole relative to wt PMID:32919014
- LOC1 (Loc1p): null, homozygous diploid, competitive growth, resistant at the IC50 concentration of penconazole relative to wt PMID:32919014
- YNL198C: null, homozygous diploid, competitive growth, resistant at the IC50 concentration of penconazole relative to wt PMID:32919014
- VPS74 (Vps74p): null, homozygous diploid, competitive growth, resistant at the IC50 concentration of penconazole relative to wt PMID:32919014
- RPS4B (40S ribosomal protein eS4 RPS4B): null, homozygous diploid, competitive growth, resistant at the IC50 concentration of penconazole relative to wt PMID:32919014
- HPM1 (protein-histidine N-methyltransferase): null, homozygous diploid, competitive growth, resistant at the IC50 concentration of penconazole relative to wt PMID:32919014
- RSA1 (Rsa1p): null, homozygous diploid, competitive growth, resistant at the IC50 concentration of penconazole relative to wt PMID:32919014
- IES2 (Ies2p): null, homozygous diploid, competitive growth, resistant at the IC10 concentration of penconazole relative to wt PMID:32919014
- HCR1 (translation initiation factor eIF3 core subunit j): null, homozygous diploid, competitive growth, resistant at the IC50 concentration of penconazole relative to wt PMID:32919014
- ROX1 (Rox1p): null, homozygous diploid, competitive growth, resistant at the IC50 concentration of penconazole relative to wt PMID:32919014
- TOP1 (DNA topoisomerase 1): null, homozygous diploid, competitive growth, resistant at the IC50 concentration of penconazole relative to wt PMID:32919014
- RTG3 (Rtg3p): null, homozygous diploid, competitive growth, resistant at the IC50 concentration of penconazole relative to wt PMID:32919014
- NEW1 (New1p): null, homozygous diploid, competitive growth, resistant at the IC20 concentration of penconazole relative to wt PMID:32919014
- NOT3 (CCR4-NOT core subunit NOT3): null, homozygous diploid, competitive growth, resistant at the IC50 concentration of penconazole relative to wt PMID:32919014
- RPL16B (60S ribosomal protein uL13 RPL16B): null, homozygous diploid, competitive growth, resistant at the IC50 concentration of penconazole relative to wt PMID:32919014
- MEH1 (Meh1p): null, homozygous diploid, competitive growth, resistant at the IC20 concentration of penconazole relative to wt PMID:32919014
- SHM2 (glycine hydroxymethyltransferase SHM2): null, homozygous diploid, competitive growth, resistant at the IC50 concentration of penconazole relative to wt PMID:32919014
- GLN3 (nitrogen-responsive transcriptional regulator GLN3): null, homozygous diploid, competitive growth, resistant at the IC50 concentration of penconazole relative to wt PMID:32919014
- GIS4 (Gis4p): null, homozygous diploid, competitive growth, resistant at the IC50 concentration of penconazole relative to wt PMID:32919014
- LCL1 (Lcl1p): null, homozygous diploid, competitive growth, resistant at the IC50 concentration of penconazole relative to wt PMID:32919014
- THP1 (Thp1p): null, homozygous diploid, competitive growth, resistant at the IC50 concentration of penconazole relative to wt PMID:32919014
- RPS15 (40S ribosomal protein uS19 RPS15): null, heterozygous diploid, competitive growth, resistant at the IC50 concentration of penconazole relative to wt PMID:32919014
- ELO2 (fatty acid elongase ELO2): null, homozygous diploid, competitive growth, resistant at the IC50 concentration of penconazole relative to wt PMID:32919014
- YNL226W: null, homozygous diploid, competitive growth, resistant at the IC50 concentration of penconazole relative to wt PMID:32919014
- YMR193C-A: null, homozygous diploid, competitive growth, resistant at the IC50 concentration of penconazole relative to wt PMID:32919014
- VTS1 (Vts1p): null, homozygous diploid, competitive growth, resistant at the IC20 concentration of penconazole relative to wt PMID:32919014
- GLC8 (PP1-complex regulatory subunit GLC8): null, homozygous diploid, competitive growth, resistant at the IC50 concentration of penconazole relative to wt PMID:32919014
- TCO89 (Tco89p): null, homozygous diploid, competitive growth, resistant at the IC50 concentration of penconazole relative to wt PMID:32919014
- YAR1 (Yar1p): null, homozygous diploid, competitive growth, resistant at the IC50 concentration of penconazole relative to wt PMID:32919014
